positive regulation of ruffle assembly
Gallus gallus, Gene Ontology annotations

Any process that activates or increases the frequency, rate or extent of ruffle assembly.

Identifier: GO:1900029
Synonyms: positive regulation of membrane ruffle formation; positive regulation of membrane ruffling; up regulation of membrane ruffle formation; up regulation of membrane ruffling
Parent terms: is a positive regulation of plasma membrane bounded cell projection assembly; is a regulation of ruffle assembly
Regulates: positively regulates ruffle assembly
Aspect: biological process
Evidence codes: IBA biological aspect of ancestor; IEA electronic annotation; ISS sequence or structural similarity

Genes annotated directly (3):
- EPS8L2 (EPS8 like 2): involved in, IBA; IEA
- LOC107050775 (epidermal growth factor receptor kinase substrate 8-like protein 3): involved in, IBA
- NDEL1 (nudE neurodevelopment protein 1 like 1): involved in, ISS

Genes annotated directly: involved in, IEA (4):
COBL HRAS RLTPR DEF8
